# mitotic spindle organization

Organism: Macaca mulatta
Source: Gene Ontology annotations
Aspect: biological process
Evidence codes: IBA biological aspect of ancestor; IEA electronic annotation

A process that is carried out at the cellular level which results in the assembly, arrangement of constituent parts, or disassembly of the microtubule spindle during a mitotic cell cycle.

Genes annotated directly (1):
- AURKA (aurora kinase A): involved in, IEA; IBA

Genes annotated directly: involved in, IEA (23):
NUDC, MAP1S, NDC80, SPC25, CCNB1, GPSM2, FAM110A, CCDC66, CLASP2, TACC1, RCC1, CEP126, EML1, SBDS, TACC3, CLASP1, KIF2A, TACC2, ILK, CFAP100, CDKL5, CENPE, TBCE

Genes annotated directly: involved in, IBA (22):
A0A1D5R4G6, AURKB, BCCIP, BIRC5, CENPH, CEP57, CEP57L1, CKAP5, DCTN6, DLGAP5, DYNC1H1, H9H3J4, KIF4A, KIF4B, NUF2, PLK1, PLK3, PLK5, PTPA, STIL, TUBG2, WDR62

Genes annotated directly: involved in, IBA; IEA (4):
- PLK2 (polo like kinase 2)
- EFHC1 (EF-hand domain containing 1)
- PCNT (pericentrin)
- DCTN2 (dynactin subunit 2)

Further genes annotated to more specific terms (37):
RHOA, STAG1, KANSL1, KIF23, KPNB1, RACGAP1, GOLGA2, PIBF1, CEP192, MISP, UHRF1, KIF3B, ZNF207, TPX2, F6TSW2, KIF11, MAP9, PRC1, KANSL3, LSM14A, SPICE1, MZT1, ARHGEF10, CHEK2, CCDC61,
RAB11A, SPAST, AAAS, ABRAXAS2, PRICKLE1, SMC1A, STAG2, WRAP73, RANGRF, ABRAXAS1, SMC3, KIFC1

Identifier: GO:0007052
Synonyms: mitotic spindle organisation; spindle organization and biogenesis during mitosis
Parent terms: is a spindle organization; is a microtubule cytoskeleton organization involved in mitosis
Child terms with annotated genes: mitotic spindle elongation (6); mitotic spindle disassembly (2); mitotic spindle assembly (42)
